Middle East respiratory syndrome
Mus musculus, Rat Genome Database disease ontology annotations

A Coronavirus infectious disease that is characterized by severe respiratory illness, including fever, cough, and shortness of breath and that has material basis in Middle East respiratory syndrome-related coronavirus (MERS-CoV, Betacoronavirus cameli).

Identifier: DOID:0080642
Synonyms: MERS; MERS (Middle East respiratory syndrome)
Parent terms: is a Coronavirus infectious disease
Evidence codes: HEP high-throughput expression pattern; IAGP association of genotype and phenotype; IEP expression pattern; IMP mutant phenotype; ISO sequence orthology

Genes annotated directly (19):
- Ccl3 (C-C motif chemokine ligand 3): IEP PMID:30626685
- C5ar1 (complement component 5a receptor 1): treatment, IMP PMID:30634407
- Cd40lg (CD40 ligand): treatment, IMP PMID:30911758
- Ifna4 (interferon alpha 4): disease progression, IEP PMID:30626685
- Ccl2 (C-C motif chemokine ligand 2): IEP PMID:30626685
- Il1a (interleukin 1 alpha): onset, HEP PMID:32364527
- Dpp4 (dipeptidylpeptidase 4): IAGP from MouseDO; ISO PMID:30626685 | severity, ISO PMID:31838832 | treatment, ISO PMID:30256968
- Il7 (interleukin 7): onset, HEP PMID:32364527
- Ifng (interferon gamma): treatment, IEP PMID:30634407
- Cxcl9 (C-X-C motif chemokine ligand 9): IEP PMID:30626685
- Il6 (interleukin 6): HEP PMID:32364527; IEP PMID:30626685; IEP PMID:30634407
- Arg1 (arginase, liver): IEP PMID:31838832
- Il23a (interleukin 23, alpha subunit p19): HEP PMID:32364527
- Cxcl10 (C-X-C motif chemokine ligand 10): IEP PMID:30626685
- Tnf (tumor necrosis factor): IEP PMID:30634407
- Cd14 (CD14 antigen): IEP PMID:31838832
- Il10 (interleukin 10): HEP PMID:32364527
- Ifnb1 (interferon beta 1, fibroblast): disease progression, IEP PMID:30626685
- Il1b (interleukin 1 beta): IEP PMID:30626685 | onset, HEP PMID:32364527 | treatment, IEP PMID:30634407
